Organism: Drosophila melanogaster
Source: Alliance of Genome Resources curated wild-type expression

Genes expressed here (1):
- lbe (ladybird early): (prepupal stage P1, immunohistochemistry) PMID:17205126

Structure: tibial levator muscle cell
Any muscle cell (FBbt:00005074) that is part of some tibial levator muscle (FBbt:00058852).
Identifier: FBbt:00003329
Synonyms: tibial extensor muscle cell; tilm cell
Parent terms: is a muscle cell of leg levator muscle; is a muscle cell of leg extensor muscle; part of tibial levator muscle
